regulation of intracellular transport
Homo sapiens, Harmonizome dataset GO Biological Process Annotations 2023

Any process that modulates the frequency, rate or extent of the directed movement of substances within cells. (Gene Ontology, GO_0032386)

Link: http://amigo.geneontology.org/amigo/term/GO_0032386
Set type: biological process
Association: gene-biological process associations from curated gene annotations
Measurement: association by literature curation

Genes (39):
- RINT1 (RAD50 interactor 1)
- NEFH (neurofilament heavy chain)
- RAB11B (RAB11B, member RAS oncogene family)
- REEP6 (receptor accessory protein 6)
- ATP13A2 (ATPase cation transporting 13A2)
- RBM4 (RNA binding motif protein 4)
- ATP9A (ATPase phospholipid transporting 9A)
- NUP214 (nucleoporin 214)
- RNF139 (ring finger protein 139)
- LRRK2 (leucine rich repeat kinase 2)
- SPAG5 (sperm associated antigen 5)
- MYL1 (myosin light chain 1)
- CRYAA (crystallin alpha A)
- APEX1 (apurinic/apyrimidinic endodeoxyribonuclease 1)
- DYNLT2B (dynein light chain Tctex-type 2B)
- PLA2G3 (phospholipase A2 group III)
- PTPN1 (protein tyrosine phosphatase non-receptor type 1)
- OCRL (OCRL inositol polyphosphate-5-phosphatase)
- MYBPC3 (myosin binding protein C3)
- NUMA1 (nuclear mitotic apparatus protein 1)
- SCFD1 (sec1 family domain containing 1)
- MYLK2 (myosin light chain kinase 2)
- SH3TC2 (SH3 domain and tetratricopeptide repeats 2)
- LAMP1 (lysosome associated membrane protein 1)
- MX2 (MX dynamin like GTPase 2)
- WWC1 (WW and C2 domain containing 1)
- CAPN10 (calpain 10)
- REEP5 (receptor accessory protein 5)
- NDEL1 (nudE neurodevelopment protein 1 like 1)
- GRIPAP1 (GRIP1 associated protein 1)
- TMEM53 (transmembrane protein 53)
- DYNC1H1 (dynein cytoplasmic 1 heavy chain 1)
- MAP2 (microtubule associated protein 2)
- TTC21B (tetratricopeptide repeat domain 21B)
- LCP1 (lymphocyte cytosolic protein 1)
- GAS1 (growth arrest specific 1)
- CRYAB (crystallin alpha B)
- YIPF5 (Yip1 domain family member 5)
- AAAS (aladin WD repeat nucleoporin)
